Relations of Saccharomyces cerevisiae MRX11 in curated interaction databases, through Pathway Commons

MRX11 interacts with SSA1 (IntAct) [PMID 19536198]; SSA2 (IntAct) [PMID 19536198].